GO term: negative regulation of axon extension
Species: Drosophila melanogaster
Database: Gene Ontology annotations
Description: Any process that stops, prevents, or reduces the frequency, rate or extent of axon outgrowth.
Identifier: GO:0030517
Synonyms: down regulation of axon extension; down-regulation of axon extension; downregulation of axon extension
Parent terms: is a negative regulation of cell growth; is a regulation of axon extension; is a negative regulation of developmental growth; is a negative regulation of axonogenesis
Regulates: negatively regulates axon extension
Child terms with annotated genes: negative regulation of axon extension involved in axon guidance (1)
Aspect: biological process
Evidence codes: IGI genetic interaction; IMP mutant phenotype

Genes annotated directly (4):
- Ythdf (YTH N6-methyladenosine RNA binding protein): involved in, IGI with Fmr1 PMID:33428246
- Fmr1 (Fragile X messenger ribonucleoprotein 1): involved in, IGI with Ythdf PMID:33428246
- btl (breathless): involved in, IMP PMID:17032066
- bif (bifocal): involved in, IMP PMID:12467587

Further genes annotated to more specific terms (1):
tap
